GO term: regulation of vascular endothelial growth factor production
Species: Rattus norvegicus
Database: Gene Ontology annotations
Description: Any process that modulates the frequency, rate, or extent of production of vascular endothelial growth factor.
Identifier: GO:0010574
Parent terms: is a regulation of cytokine production
Regulates: regulates vascular endothelial growth factor production
Child terms with annotated genes: positive regulation of vascular endothelial growth factor production (31); negative regulation of vascular endothelial growth factor production (10)
Aspect: biological process
Evidence codes: IEA electronic annotation; IMP mutant phenotype; ISO sequence orthology; ISS sequence or structural similarity

Genes annotated directly (5):
- Aqp4 (aquaporin 4): involved in, IMP PMID:22449442
- Ccl2 (C-C motif chemokine ligand 2): involved in, IEA; ISO
- Ccr2 (C-C motif chemokine receptor 2): involved in, ISS; ISO
- Il6 (interleukin 6): involved in, ISO
- Ndrg2 (NDRG family member 2): acts upstream of or within, ISO

Further genes annotated to more specific terms (40):
Adora2b, Arnt, Atf4, Brca1, Bsg, C3, C3ar1, C5, C5ar1, Ccbe1, Cxcl17, Cyp1b1, Eif2ak3, Flt1, Flt4, Gata4, Hif1a, Hpse, Il1a, Il1b, Isl1, Mir132, Mir146a, Mir16-2, Mir195,
Mir199a2, Mir205, Mir874, Mir93, Nodal, Nox1, Nutf2, Prl, Ptgs2, Rela, Rora, Sars1, Stat3, Sulf1, Sulf2
